# Abrikosov's tumor

Organism: Homo sapiens
Source: Enrichr library Rare Diseases AutoRIF Gene Lists
Set type: genes associated with a disease
Resource: https://amp.pharm.mssm.edu/geneshot/

Genes (12):
- BCR (BCR activator of RhoGEF and GTPase)
- CD34 (CD34 molecule)
- CD63 (CD63 molecule)
- CD68 (CD68 molecule)
- FES (FES proto-oncogene, tyrosine kinase)
- GAN (gigaxonin)
- KIT (KIT proto-oncogene, receptor tyrosine kinase)
- LAT (linker for activation of T cells)
- NCAM1 (neural cell adhesion molecule 1)
- PRKAR1A (protein kinase cAMP-dependent type I regulatory subunit alpha)
- RET (ret proto-oncogene)
- S100A1 (S100 calcium binding protein A1)
